ZNF615 (zinc finger protein 615)
Homo sapiens, ChEA3 tissue library, cervix

Content: genes co-expressed with the factor in samples of this tissue

Co-expressed genes (300):
KSR2, SPACA7, PEAK3, BEND2, EYA1, RP11-217O12.1, CYB5A, ARHGEF26, ACVR2A, MAP3K7CL, ZNF100, B3GALT5, RPS6KA6, TRAPPC2B, SNTG1, RP11-38O23.4, JKAMP, RBPJ, HEPACAM, AC005251.3, RPL7P13, CTC-543D15.1, ACSL6, RP11-347C12.3, KLK10,
CD200, CRIPT, RPL22P11, CAMK1, ZNF688, CTSW, C3orf70, EFCAB11, TNNI2, KLHL34, HSPE1P10, ARID3A, TMBIM4, PCDH9, CADM1, CCR4, CTD-2651B20.5, DAW1, SH3GL3, ERAP2, AC005281.1, SLC15A1, PLA2G2D, TAF12, BTBD9,
CABYR, ZNF280B, DNMT3A, RIPOR2, MORN3, PCDHGA10, GRM3, SLC36A3, ZBTB3, TIMM21, ZNF414, CTD-2090I13.3, CD226, AICDA, NANOG, CD33, KCNJ15, YWHAZP3, DISP2, PCYT1B, KCNJ3, RP11-169K16.8, FGD5P1, CSF2RA, CTD-2158P22.1,
RPL5P24, HS3ST3B1, CAMK2B, CD47, SDK2, TBPL1, SLC29A4, TEDDM1, RP11-30K9.1, ANKRD62, SYT14, CNKSR2, TMPRSS11B, LY9, SSH1, RNF130, TPH1, RPS3AP29, LRRC74B, RPL29P25, RPS27P23, VRK3, CRB1, NTNG1, SUMO4,
FRMPD1, DOCK8, RPL34P23, MPZL3, LRAT, SPOP, DNAL1, RBFOX3, CTD-2184D3.1, ADTRP, AC079922.2, SCYL3, CTSLP2, AC005262.4, NDUFB5, SDC3, CHI3L1, TM6SF1, PTGIR, RPL7P20, ME2, SHOX, RP3-477M7.5, MARVELD3, FBXO48,
EFNA5, CCR6, RP11-270M14.1, CTD-2245F17.3, AC011933.2, IDO2, RP11-680E19.1, ADAM28, ZNF605, ABCB5, FILIP1, RPL17P50, DUSP19, KCNT1, GTF2H5, SLC3A1, RPS15AP16, TMEM35B, AC009963.5, C16orf54, HLA-DQA2, TRIM38, GPR83, MED4, SCRG1,
CPPED1, PPIAP32, PCDHGA5, ZNF483, MICOS10, HSD17B7P2, RP11-15G8.1, BOLL, ZNF850, RPLP1P6, RSRC1, HNF1A, MS4A4A, RBM43, CFP, BMPR1B, CCNB3P1, CRYBA1, PCDHB11, NPM1P48, FGF8, ABRACL, ZNF600, DNAJC18, APOBEC3F,
LACC1, TBXAS1, GPR85, RPS23P7, LANCL3, MARVELD2, FCGRT, ZNF333, UNGP1, RPL23AP18, IL5RA, CLEC1B, FBXL5, CCDC170, SLC16A10, HIF3A, GABBR2, RP4-569D19.5, KLHDC1, PDGFA, SCN2B, ZNF660, NAALADL2, RPS4XP18, CELF4,
HOXA5, DPPA4, ZNF177, KB-1980E6.2, ICAM2, SLC30A4, VPS41, B3GNT7, CEBPZOS, TRMT9B, TPMT, NT5DC3, KLLN, GPALPP1, RP11-435F17.1, DNAJC19P9, VNN1, ANKS1B, LARP7, SNX31, MS4A7, DNAH10OS, MED18, CRPPA, RAP1BP1,
NKAPL, FLT3LG, HNF4G, AC073264.10, AARD, HNRNPA1P6, RP11-354K4.1, IRF4, FAM171B, GPLD1, ELAPOR1, ANKS4B, TLR8, EREG, ATP5MJ, OR8B7P, ZNF662, STMP1, BCL10, ZNF836, SDHD, MIX23, IL19, COPS4, MANSC1,
LY86, FTLP6, SERPINB8, SLC60A2P1, USP27X, RP11-452D12.1, DSE, NTNG2, ZNF570, KIN, CT55, GALC, RSPH10B, GIMAP1, CTD-2547L16.3, GCNT4, SLC31A2, PARD6B, CYP1A2, ZNF329, FAM161B, SEC63P1, RND1, ALDH2, RP11-313J2.1,
P2RY10, NLRP3, NAT1, RP11-51O6.1, QPCT, RSU1, RPS3AP39, CTD-2521M24.4, NKG7, RP11-113I24.1, XRCC4, NPL, RUNX3, RP5-994D16.11, AL513523.1, AL513523.2, PDE11A, TRBC2, ZNF665, DPH3, OSBPL6, RAB27A, MRPL33, IGLC7, RPL6P7
